# Atrophy of the spinal cord

Organism: Homo sapiens
Source: Human Phenotype Ontology gene annotations

Genes with this phenotype in their diseases (18):
- SPG7 (SPG7 matrix AAA peptidase subunit, paraplegin): Primary lateral sclerosis (ORPHA:35689, occasional)
- PNPLA6 (patatin like domain 6, lysophospholipase): Autosomal recessive spastic paraplegia type 39 (ORPHA:139480, frequent); hereditary spastic paraplegia 39 (OMIM:612020)
- MORC2 (MORC family CW-type zinc finger 2): Autosomal dominant Charcot-Marie-Tooth disease type 2Z (ORPHA:466768, occasional)
- CCT5 (chaperonin containing TCP1 subunit 5): hereditary sensory and autonomic neuropathy with spastic paraplegia (OMIM:256840, 2/2)
- ALDH18A1 (aldehyde dehydrogenase 18 family member A1): Autosomal dominant spastic paraplegia type 9B (ORPHA:447757, occasional)
- DNAJC3 (DnaJ heat shock protein family (Hsp40) member C3): Juvenile-onset diabetes mellitus-central and peripheral neurodegeneration syndrome (ORPHA:445062, frequent)
- SPG11 (SPG11 vesicle trafficking associated, spatacsin): Autosomal recessive spastic paraplegia type 11 (ORPHA:2822, occasional)
- RTN2 (reticulon 2): hereditary spastic paraplegia 12 (OMIM:604805, 1/16)
- MMACHC (metabolism of cobalamin associated C): Methylmalonic acidemia with homocystinuria, type cblC (ORPHA:79282, occasional)
- UNC13A (unc-13 homolog A): neurodevelopmental disorder with hypotonia, epilepsy, and absent speech (OMIM:621455, 1/1)
- CYP7B1 (cytochrome P450 family 7 subfamily B member 1): Autosomal recessive spastic paraplegia type 5A (ORPHA:100986, occasional)
- LYST (lysosomal trafficking regulator): Chédiak-Higashi syndrome (ORPHA:167, occasional)
- LMNB1 (lamin B1): Adult-onset autosomal dominant leukodystrophy (ORPHA:99027, frequent)
- ABCD1 (ATP binding cassette subfamily D member 1): Adrenomyeloneuropathy (ORPHA:139399, frequent)
- FA2H (fatty acid 2-hydroxylase): Fatty acid hydroxylase-associated neurodegeneration (ORPHA:329308, frequent)
- MTHFR (methylenetetrahydrofolate reductase): Homocystinuria due to methylene tetrahydrofolate reductase deficiency (ORPHA:395, occasional)
- CBLIF (cobalamin binding intrinsic factor): Congenital intrinsic factor deficiency (ORPHA:332, occasional)
- SETX (senataxin): amyotrophic lateral sclerosis type 4 (OMIM:602433, 2/2)

Further genes annotated to more specific terms (4):
- NEFL (neurofilament light chain)
- FXN (frataxin)
- PI4KA (phosphatidylinositol 4-kinase alpha)
- GFAP (glial fibrillary acidic protein)

Identifier: HP:0006827
Synonyms: Degeneration of the spinal cord
Parent terms: is a Atrophy/Degeneration involving the spinal cord
Child terms with annotated genes: Cervical spinal cord atrophy (5)
